Organism: Homo sapiens
Source: Harmonizome dataset GeneRIF Biological Term Annotations
Set type: biological term
Association: gene-biological term associations from literature-supported statements describing functions of genes
Measurement: association by literature curation

Genes (13):
ALB, CES1, CES2, COMT, CYP1A1, CYP1A2, CYP2S1, GSTM1, NAT2, PON1, SLC47A1, SLC47A2, TLR2

Set: detoxication
